Organism: Homo sapiens
Source: miEAA, miRPathDB GO Biological process mature

microRNAs (1):
- hsa-miR-16-5p

microRNA set: autophagosome membrane docking
